Erythroblasts in Heart
Homo sapiens, Enrichr library Descartes Cell Types and Tissue 2021

Set type: marker genes of a cell type
Resource: https://descartes.brotmanbaty.org/bbi/human-gene-expression-during-development/

Genes (331):
CRB1, ZNF141, GYPC, MACROD1, SULT1A1, HBM, EMC4, ZNF143, METAP2, SLC35H1, GON7, GET4, HMGN1, CHLSN, BRCA2, ATP9B, NAE1, RHEX, SMPDL3B, BCORL1, SMARCD2, DDX39A, SLC22A4, CLTC, HERPUD2,
LEMD3, TRMU, NAT10, CD40, DHX35, MCUR1, EIF1AD, GCC2, SLC4A1, KATNA1, ANKRD49, INTS3, ABCB7, AARS1, CAT, IBA57, SENP1, SERTAD2, ZNF714, PMPCB, RSRC2, L3MBTL1, FAM178B, ACSS1, HDGF,
MIMS1, LYPLAL1, RFESD, HSP90AA1, SRSF1, GRWD1, RBM27, PKD1L3, OARD1, RPL3, PLAA, GRK6, DGCR6L, GID4, RPL22L1, HBA2, C6orf132, ZSWIM4, PRC1, ME3, MTBP, PGLS, SMC2, MIDEAS, BUD13,
DDX3Y, GIMAP2, DBNL, APMAP, PAIP1, ORMDL1, ENPP4, NXT1, CLK4, CPOX, POLR1E, MXI1, KRIT1, ZDHHC7, SPOUT1, AIDA, STX16, ERGIC3, MSH6, SLC66A2, OR2L13, PTPA, SLC35A2, LINC00393, SPINK1,
CEL, CHCHD6, POGLUT2, ZNF530, DRAM1, ROGDI, CEP295, RB1CC1, RP9, TOX4, ASPHD1, ASL, LY6K, SELENOF, SPATA41, RPIA, HPDL, TIMELESS, KIFC1, SNAPC4, ABCF1, METTL2A, PRIM2, OAT, GSPT2,
PRELID3B, NPRL2, EXPH5, ZNF224, LCLAT1, TMEM238, TMEM161A, CDK5RAP1, METTL22, MED1, SLC7A11, RAD54L2, BKGD, RBM4B, HBA1, ZNF583, TXLNGY, PPRC1, BCL10, ZMIZ2, AHSP, GSDMD, HBP1, ESCO1, TMED8,
AP1M1, TBK1, GLRX5, UBQLN1, ABCG2, CAB39L, BLVRB, PCK2, NIFK, TRIM52, PGBD4, OFCC1, SCLY, PIERCE2, STMP1, HIC2, P2RX6, C6orf47, PDZD8, NEIL3, CAHM, CLGN, PRIM1, HINT2, POLR3B,
SELENOH, AKR1A1, SLC18B1, SPTY2D1, GSTO2, ZNF629, PRPS2, PLEKHG2, DRG1, PI4K2B, ACAD11, POLR2H, ZNF551, POP4, PEBP4, DYNLT2B, BRI3BP, SPG21, KDM1B, FBXW4, CCDC59, PMM2, WDR74, AMFR, PGGHG,
LINC00609, HBG1, ASNSD1, SKA1, TCHP, HTATIP2, ANKLE1, DHX40, FKTN, GRHL1, GYPA, TRAK2, TRIM35, ADIPOR2, WDTC1, ABCD2, NHP2, ZC3H11A, STK26, DDX39B, BTBD6, CDK1, STK11IP, RHCE, LRRC47,
KLHL28, ZIC2, POM121, RNF123, HMGA1, DEAF1, POFUT3, TRIM22, EEF2KMT, UVSSA, TM2D3, FTL, SNHG5, ERMAP, THOP1, USP38, TBC1D24, ETFDH, USP6NL, SLC60A2, SMS, PPIL1, PIK3IP1, IPO4, RBM15B,
TAF6L, FCHO1, BBS7, ZNF654, MTIF3, PPP1R9B, ZNF496, GPS2, TJAP1, FARSA, S100P, PHOSPHO1, TBC1D10C, MTHFD2, SLC2A1, SRFBP1, MTMR8, POLR1A, LINC00685, MRPL22, CENPW, SNORA50C, TRMT2A, VPS11, PABPC1P4,
SNHG7, TNFRSF10A, CDT1, MAN2B1, PAK1IP1, BAP1, CNGA1, TRIM47, SPPL2B, ARMH1, APEH, C2orf69, CPAP, CSTF2, NAXE, EPB42, SNHG8, EPDR1, ASCC2, WRNIP1, EIF4A2, DCP1B, SNRPA, KATNBL1, TRIP10,
TARBP1, EIF2B1, EIF3B, SLC46A1, TRAM2, RRP1B, ARMC2, ARRDC4, RFXANK, ZNF90, TMCC2, MPND, NIP7, NPRL3, NOB1, PIEZO1, ORC2, TESC, UBE3D, NAA10, SYF2, PYGO2, SLC38A7, KLC4, ALAS2,
SETD9, EIF3C, NCAPG2, PRKAB1, HBG2, SDE2
